Organism: Homo sapiens
Source: miEAA, MNDR precursor

microRNAs (141):
- hsa-let-7a-1
- hsa-let-7a-2
- hsa-let-7a-3
- hsa-let-7f-1
- hsa-let-7f-2
- hsa-mir-1-1
- hsa-mir-1-2
- hsa-mir-101-1
- hsa-mir-101-2
- hsa-mir-103a-1
- hsa-mir-103a-2
- hsa-mir-103b-1
- hsa-mir-103b-2
- hsa-mir-105-1
- hsa-mir-105-2
- hsa-mir-1184-1
- hsa-mir-1233-1
- hsa-mir-1233-2
- hsa-mir-124-1
- hsa-mir-124-2
- hsa-mir-124-3
- hsa-mir-125b-1
- hsa-mir-125b-2
- hsa-mir-128-1
- hsa-mir-128-2
- hsa-mir-1285-1
- hsa-mir-1285-2
- hsa-mir-129-1
- hsa-mir-129-2
- hsa-mir-1302-1
- hsa-mir-1302-2
- hsa-mir-1302-3
- hsa-mir-1302-4
- hsa-mir-1302-5
- hsa-mir-1302-6
- hsa-mir-1302-7
- hsa-mir-1302-8
- hsa-mir-133a-1
- hsa-mir-133a-2
- hsa-mir-135a-1
- hsa-mir-135a-2
- hsa-mir-138-1
- hsa-mir-138-2
- hsa-mir-151a
- hsa-mir-153-1
- hsa-mir-153-2
- hsa-mir-16-1
- hsa-mir-16-2
- hsa-mir-181a-1
- hsa-mir-181a-2
- hsa-mir-181b-1
- hsa-mir-181b-2
- hsa-mir-194-1
- hsa-mir-194-2
- hsa-mir-196a-1
- hsa-mir-196a-2
- hsa-mir-1972-1
- hsa-mir-199a-1
- hsa-mir-199a-2
- hsa-mir-19b-1
- hsa-mir-19b-2
- hsa-mir-203a
- hsa-mir-218-1
- hsa-mir-218-2
- hsa-mir-24-1
- hsa-mir-24-2
- hsa-mir-26a-1
- hsa-mir-26a-2
- hsa-mir-29b-1
- hsa-mir-29b-2
- hsa-mir-30c-1
- hsa-mir-30c-2
- hsa-mir-3130-1
- hsa-mir-3130-2
- hsa-mir-3179-1
- hsa-mir-3179-2
- hsa-mir-3179-3
- hsa-mir-320b-1
- hsa-mir-320b-2
- hsa-mir-320c-1
- hsa-mir-320c-2
- hsa-mir-320d-1
- hsa-mir-320d-2
- hsa-mir-329-1
- hsa-mir-329-2
- hsa-mir-371a
- hsa-mir-376a-1
- hsa-mir-376a-2
- hsa-mir-378d-1
- hsa-mir-378d-2
- hsa-mir-450a-1
- hsa-mir-450a-2
- hsa-mir-451a
- hsa-mir-486-1
- hsa-mir-509-1
- hsa-mir-509-2
- hsa-mir-509-3
- hsa-mir-512-1
- hsa-mir-512-2
- hsa-mir-513a-1
- hsa-mir-513a-2
- hsa-mir-514a-1
- hsa-mir-514a-2
- hsa-mir-514a-3
- hsa-mir-515-1
- hsa-mir-515-2
- hsa-mir-516a-1
- hsa-mir-516a-2
- hsa-mir-516b-1
- hsa-mir-516b-2
- hsa-mir-518a-1
- hsa-mir-518a-2
- hsa-mir-519a-1
- hsa-mir-519a-2
- hsa-mir-521-1
- hsa-mir-521-2
- hsa-mir-526a-1
- hsa-mir-526a-2
- hsa-mir-548a-1
- hsa-mir-548a-2
- hsa-mir-548a-3
- hsa-mir-548d-1
- hsa-mir-548d-2
- hsa-mir-550a-1
- hsa-mir-550a-2
- hsa-mir-550a-3
- hsa-mir-550b-1
- hsa-mir-550b-2
- hsa-mir-663a
- hsa-mir-664a
- hsa-mir-7-1
- hsa-mir-7-2
- hsa-mir-7-3
- hsa-mir-9-1
- hsa-mir-9-2
- hsa-mir-9-3
- hsa-mir-92a-1
- hsa-mir-92a-2
- hsa-mir-941-1
- hsa-mir-941-3
- hsa-mir-941-4

microRNA set: RNA Virus Infections
